Organism: Xenopus laevis
Source: Gene Ontology annotations
Aspect: biological process
Evidence codes: IEA electronic annotation; ISS sequence or structural similarity

Genes annotated directly (2):
- babam2.L (BRISC and BRCA1 A complex member 2 L homeolog): acts upstream of or within, ISS; IEA
- nbn.L (nibrin L homeolog): acts upstream of or within, IEA; ISS

Genes annotated directly: acts upstream of or within, ISS (13):
chek1.S, dtl.S, taok2.L, taok1.L, clspn.S, dtl.L, taok3.L, babam1.L, plk1.S, taok1.S, brcc3.L, abraxas1.S, donson.L

GO term: mitotic G2 DNA damage checkpoint signaling
A mitotic cell cycle checkpoint that detects and negatively regulates progression through the G2/M transition of the cell cycle in response to DNA damage.
Identifier: GO:0007095
Synonyms: G2/M transition DNA damage checkpoint; mitotic cell cycle G2/M transition DNA damage checkpoint; mitotic G2 DNA damage checkpoint; signal transduction involved in G2 DNA damage checkpoint; signal transduction involved in G2/M transition DNA damage checkpoint; signal transduction involved in mitotic G2 DNA damage checkpoint
Parent terms: is a mitotic DNA damage checkpoint signaling; is a mitotic G2/M transition checkpoint
